# histone H3K56 methyltransferase activity

Organism: Macaca mulatta
Source: Gene Ontology annotations
Aspect: molecular function
Evidence codes: IEA electronic annotation

Catalysis of the reaction: S-adenosyl-L-methionine + histone H3 L-lysine (position 56) = S-adenosyl-L-homocysteine + histone H3 N6-methyl-L-lysine (position 56). This reaction is the addition of a methyl group to the lysine residue at position 56 of the histone H3 protein.

Genes annotated directly (1):
- EHMT2 (euchromatic histone lysine methyltransferase 2): enables, IEA

Identifier: GO:0140759
Synonyms: histone H3K56 methylase activity; histone lysine N-methyltransferase activity (H3-K56 specific); histone methyltransferase activity (H3-K56 specific); histone-H3K56 methyltransferase activity
Parent terms: is a protein-lysine N-methyltransferase activity; is a histone H3 methyltransferase activity
